cholesterol transfer activity
Homo sapiens, Gene Ontology annotations

Removes cholesterol from a membrane or a monolayer lipid particle, transports it through the aqueous phase while protected in a hydrophobic pocket, and brings it to an acceptor membrane or lipid particle.

Identifier: GO:0120020
Synonyms: cholesterol carrier activity
Parent terms: is a sterol transfer activity
Child terms with annotated genes: phosphatidylinositol-4-phosphate-cholesterol exchange activity (1)
Aspect: molecular function
Evidence codes: EXP inferred from experiment; IBA biological aspect of ancestor; IDA direct assay; IEA electronic annotation; IGI genetic interaction; IMP mutant phenotype; ISS sequence or structural similarity; TAS traceable author statement

Genes annotated directly (25):
- ABCA1 (ATP binding cassette subfamily A member 1): enables, IDA PMID:12084722; IEA
- ABCG1 (ATP binding cassette subfamily G member 1): enables, IDA PMID:15994327
- ABCG5 (ATP binding cassette subfamily G member 5): contributes to, IGI with UniProtKB:Q99PE8 PMID:14504269; IBA; IEA
- ABCG8 (ATP binding cassette subfamily G member 8): contributes to, IGI with UniProtKB:Q9DBM0 PMID:14504269; IBA
- APOA1 (apolipoprotein A1): contributes to, IDA PMID:9651324 | enables, IMP PMID:15464323; IBA; IEA
- APOA2 (apolipoprotein A2): contributes to, IDA PMID:9651324
- APOA4 (apolipoprotein A4): enables, IDA PMID:1935934; IBA
- APOA5 (apolipoprotein A5): enables, IBA
- APOB (apolipoprotein B): enables, IMP PMID:15797858; IBA
- APOE (apolipoprotein E): enables, IBA; IEA
- CETP (cholesteryl ester transfer protein): enables, IDA PMID:24293641; IDA PMID:2833496; IDA PMID:3600759; IEA
- GRAMD1A (GRAM domain containing 1A): enables, ISS; IBA; IEA
- GRAMD1B (GRAM domain containing 1B): enables, IDA (part of lysosome to ER cholesterol transport; occurs in endoplasmic reticulum membrane; has input cholesterol; has output cholesterol) PMID:31537798; ISS; IBA
- GRAMD1C (GRAM domain containing 1C): enables, ISS; IBA; IEA
- MTTP (microsomal triglyceride transfer protein): enables, IDA PMID:15897609; IDA PMID:16478722; IMP PMID:8876250; IEA
- NPC1 (NPC intracellular cholesterol transporter 1): enables, IDA (part of lysosome to ER cholesterol transport; has input cholesterol; has output cholesterol) PMID:18772377; IDA PMID:18772377; IMP PMID:9927649
- NPC2 (NPC intracellular cholesterol transporter 2): enables, IDA PMID:18772377; IDA (part of cholesterol efflux; occurs in lysosome) PMID:25339683; IDA PMID:27238017
- OSBPL2 (oxysterol binding protein like 2): enables, IMP PMID:30581148
- PLTP (phospholipid transfer protein): enables, ISS; IEA
- SCP2 (sterol carrier protein 2): enables, IMP PMID:7642518; ISS
- STAR (steroidogenic acute regulatory protein): enables, EXP (part of intracellular cholesterol transport; occurs in mitochondrial outer membrane) PMID:12530629; IDA PMID:12530629; EXP (part of intracellular cholesterol transport; occurs in mitochondrial outer membrane; occurs in gonad) PMID:17433772; EXP (part of glucocorticoid biosynthetic process; part of intracellular cholesterol transport) PMID:7892608; 1 more
- STARD3 (StAR related lipid transfer domain containing 3): enables, IDA PMID:28377464; IDA (part of cholesterol transport; has input cholesterol; has output cholesterol) PMID:28377464; IEA
- STARD4 (StAR related lipid transfer domain containing 4): enables, EXP (part of cholesterol import; has input cholesterol; has output cholesterol) PMID:18403318; IDA PMID:18403318; IBA
- STARD5 (StAR related lipid transfer domain containing 5): enables, IDA PMID:18403318; IBA
- TSPO (translocator protein): enables, TAS; IEA

Further genes annotated to more specific terms (1):
OSBP
